# peptide amidation

Organism: Homo sapiens
Source: Harmonizome dataset GO Biological Process Annotations 2023
Set type: biological process
Association: gene-biological process associations from curated gene annotations
Measurement: association by literature curation

The posttranslational conversion of C-terminal glycine-extended peptides to C-terminal alpha-amidated peptides. Occurs to over half of all peptide hormones to give bioactive peptides. This is a two step process catalyzed by a peptidyl-glycine alpha-hydroxylating monooxygenase and a peptidyl-alpha-hydroxyglycine alpha-amidating lyase. In some organisms, this process is catalyzed by two separate enzymes, whereas in higher organisms, one polypeptide catalyzes both reactions. (Gene Ontology, GO_0001519)

Genes (2):
PAM, PGLYRP2

Link: http://amigo.geneontology.org/amigo/term/GO_0001519
